# endocardial cushion cell development

Organism: Gallus gallus
Source: Gene Ontology annotations
Aspect: biological process
Evidence codes: IEA electronic annotation

The process whose specific outcome is the progression of an endocardial cushion cell over time, from its formation to the mature state.

Genes annotated directly (1):
- JAG1 (jagged canonical Notch ligand 1): involved in, IEA

Identifier: GO:0061444
Parent terms: is a cardiac cell development; part of endocardial cushion cell differentiation
